# PMC5620008-ganc-08-628.nxml--mRNA Co-Expression MET Vs MET

Organism: Homo sapiens
Source: Enrichr library Rummagene kinases
Set type: gene sets mined from supplementary tables of open-access papers
Resource: https://rummagene.com/

Genes (16):
- POU5F1 (POU class 5 homeobox 1)
- STAT3 (signal transducer and activator of transcription 3)
- NANOGP8 (Nanog homeobox retrogene P8)
- PROM1 (prominin 1)
- ALDH1A3 (aldehyde dehydrogenase 1 family member A3)
- CD44 (CD44 molecule (IN blood group))
- KLF4 (KLF transcription factor 4)
- COMMD3-BMI1 (COMMD3-BMI1 readthrough)
- BMI1 (BMI1 proto-oncogene, polycomb ring finger)
- NOTCH3 (notch receptor 3)
- POU5F1B (POU class 5 homeobox 1B)
- ALDH1A1 (aldehyde dehydrogenase 1 family member A1)
- NANOG (Nanog homeobox)
- NANOGP1 (Nanog homeobox pseudogene 1)
- NOTCH1 (notch receptor 1)
- SOX2 (SRY-box transcription factor 2)

Study: PMC5620008
